Set: Eisosome
Species: Homo sapiens
Database: Harmonizome dataset COMPARTMENTS Text-mining Protein Localization Evidence Scores 2025
Description: A cell part that is composed of the eisosome membrane or MCC domain, a furrow-like plasma membrane sub-domain and associated integral transmembrane proteins, and the proteins (eisosome filaments) that form a scaffolding lattice on the cytoplasmic face. Eisosomes broadly affect overall plasma membrane organization. (Gene Ontology, GO_0032126)
Link: http://amigo.geneontology.org/amigo/term/GO:0032126
Set type: cellular component
Association: protein-cellular component associations from automated text-mining of biomedical literature
Measurement: association by text-mining

Genes (415):
PDXK, LSP1, KHDRBS2, AMPH, BIN1, SPTLC1, SPTLC2, XRN1, SPTLC3, NEDD4L, MSRB2, KHDRBS3, SERPINA4, ARFIP2, SGK1, RICTOR, FNBP1, PLEK2, PLEK, SLC9B1, DNAH8, PLD2, PGK1, RNF7, ATP6V0A4,
SMPD2, MLST8, MAPKAP1, ATP6V0A1, TCIRG1, ATP6V0A2, WAS, EXOC7, SUGCT, TLCD3B, FCHO2, SYNJ2, NAA15, ORM1, CAVIN1, PAGE1, CDC42, SENP1, KRI1, OSBP, ARFIP1, ADCY10, ATP12A, ATP4A, TRIP10,
SLCO6A1, BAIAP2L2, LIN9, KDELR1, PACSIN2, NAA30, SFTPA1, MASTL, SYNJ1, PPIL1, SSR4, PRMT5, NAA35, GPHA2, SFTPA2, GAS1, PRR5L, RRAGC, SNX9, MRPL13, MSMO1, VPS54, DPM1, ARHGAP1, RPTOR,
FES, CLPB, GOLPH3, FKBP1A, MOSPD2, TSPAN32, PPIL2, OPTC, EXOC6, EXOC3, PPP1R7, GAGE12G, PLCD1, VPS53, HDAC8, EIF2B4, FA2H, CRYZL1, CWH43, DNM1, TRAPPC9, AKT1, MON2, EML1, SERPINB5,
TMEM37, COG6, CAV1, DCP2, CRYZ, GABARAPL2, EDC3, TOMM70, EIF2B2, MAP2K1, CTPS1, SNAP91, APPL1, ATP6V1F, HIPK3, EIF2AK4, EIF2B1, SRGAP1, RABIF, GABARAPL1, MYH14, MID2, HTN3, VAPA, GRAMD1A,
TMIGD3, RPN1, VTI1B, SEPSECS, VPS52, ACBD4, HIP1R, VPS4A, PPP6R2, TBCD, PKN1, H6PD, PKN2, GAS2, MYO5C, OSBPL5, CTBP1, SLA2, IST1, ATP6V1E2, BAIAP2, SMARCC1, XYLT1, FAT3, EPN3,
HDAC2, CBLN1, MOCS3, CDR2, MSS51, SEPTIN7, PPP6R1, TMOD4, HDAC3, EPN2, EIF2B5, RARS2, OSBPL10, YIF1A, HSPA6, CALM3, MINK1, MIGA2, LRPAP1, MYO5A, EXOC1, PPP1R8, FBF1, HHAT, OSBPL8,
MYO5B, GRAMD1B, OSBPL9, EPS15, GDI2, ERI1, SRGAP2, EIF5AL1, VAMP1, NOP2, LSM1, CMKLR2, AHCTF1, CERT1, CYTH1, EIF5, EXOC4, TOMM40, HGS, PRR5, MYC, VAPB, TBCC, SAMD4A, GRAMD2B,
VCP, CAVIN2, RUVBL1, TMEM43, SYNGAP1, COG8, DNAJB1, PPP6R3, CALML6, UBR1, CALML4, CALML5, OSBPL3, CALML3, TBCCD1, ULK1, PYDC1, ARF1, FIS1, RBM42, REEP5, FBXL15, MTFP1, ARHGAP17, FBXW8,
PAICS, MADD, SAMD4B, SH3GL1, RHEB, HSPA4, STARD3, MOSPD1, PXDNL, TYW3, XPO4, HHATL, SQLE, HDAC1, ERV3-1, ERVFRD-1, ACBD5, SNX2, CSNK2A2, RAB5A, GFER, GRAMD2A, ZNF875, FBL, FUS,
PXDN, VPS28, UBQLNL, PIK3R4, NLRP2, ELMOD3, EXOC5, MAPK7, TPGS1, SEC14L1, CLINT1, SIRT2, ORM2, PPP3R1, GRIK4, DYSF, POTEE, ALG1, GTPBP4, MYLK3, SC5D, EXOC8, PEX3, ECI1, CEP85,
ANLN, HSP90AA1, SENP8, DNAJC6, SH3GL2, TALDO1, EIF4G1, PET117, OSBPL7, MTOR, TADA1, NAGA, PDPK1, EIF2S1, ENTR1, PABPC1, VPS8, NUDT12, RER1, MOSPD3, ERVW-1, CFAP65, CYB5R2, NUDT19, NCKAP1L,
ATP6V1E1, INPP5F, SAC3D1, TP53RK, SLC39A1, WIPF1, ATP10B, MRPL16, ANO8, ENOPH1, MAF1, RUVBL2, NSF, ATP10D, HMGCLL1, COL4A3, SP100, DNM2, ATP7A, FECH, VDAC1, HEBP1, LRBA, CHD7, TM2D2,
PSMD4, H1-8, AMN1, RHOA, ELMOD1, DNM1L, SYF2, RPS6KB1, TWF1, CDC50B, SNX4, ARFGAP1, DSC3, OSBPL11, CAMK2G, IMMT, FNBP1L, PITPNM1, PRKCZ, HSP90AB1, TREH, U2AF2, PTPN22, RAB11A, CDC14A,
OXA1L, HEBP2, OSBPL6, SEC24B, CFP, KAT2A, RASEF, MYZAP, WASF2, SPTSSB, SNX1, SRR, CSNK1G2, TMEM11, RDX, PPP3CA, CLTCL1, PLB1, ELMOD2, SNAP25, UQCRB, ARHGAP9, EHD2, TMEM135, RPEL1,
CAMK4, SAMD8, TMEM14C, PIK3C3, MMP11, NOL9, SPTSSA, H2BC21, ZUP1, NAA20, ARHGEF28, CAPRIN1, DUSP12, DOP1A, DNTTIP2, CTU2, STARD3NL, DEGS1, FPR1, DMXL1, PITPNM2, COA5, DCP1A, NEDD4, MOB2,
CFL2, ALDH5A1, GALK1, RPS3, CDIPT, SYNGR2, ALAS1, OSBPL1A, RRP1B, C2CD2L, CLTC, SERPINA2, NENF, PI3, CLCF1
